GTF2H4
Homo sapiens, Harmonizome dataset Pathway Commons Protein-Protein Interactions

general transcription factor IIH, polypeptide 4, 52kDa.  (NCBI Entrez Gene Database, 2968)

Link: http://www.ncbi.nlm.nih.gov/gene/2968
Set type: interacting protein
Association: protein-protein associations from low-throughput or high-throughput protein-protein interaction data
Measurement: association by data aggregation

Genes (59):
MASP1, POLR2D, ATP2B4, TP53, NCBP2, POLR2E, RB1, A2M, ACTL6A, ERCC5, GTF2H1, CTDP1, GTF2H3, GTF2F1, GTF2B, E2F4, GTF2E2, POLR2K, CDK1, NCBP1, MNAT1, GTF2H5, E2F1, GTF2H2, POLR2F,
BTAF1, POLR2J, ACTA1, TAF1, MED1, POLR2A, GTF2A1, SMARCE1, POLR2I, UBC, ARC, POLR2G, TUBB, POLR2L, POLR2H, SMARCC1, RNF11, CCNH, SMARCD1, ERCC2, SMARCC2, TBP, BRCA1, SMARCB1, SMARCA4,
POLR2C, HNF4A, MED21, NRF1, POLR2B, GTF2F2, GTF2E1, ERCC3, CDK7
